GO term: miRNA-mediated gene silencing by inhibition of translation
Species: Xenopus laevis
Database: Gene Ontology annotations
Description: An RNA interference pathway in which microRNAs (miRNAs) block the translation of target mRNAs into proteins. Once incorporated into a RNA-induced silencing complex (RISC), a miRNA will typically mediate repression of translation if the miRNA imperfectly base-pairs with the 3' untranslated regions of target mRNAs.
Identifier: GO:0035278
Synonyms: down regulation of translation involved in gene silencing by miRNA; down-regulation of translation involved in gene silencing by miRNA; downregulation of translation involved in gene silencing by miRNA; gene silencing by miRNA, negative regulation of translation; miRNA mediated inhibition of translation; negative regulation of translation involved in gene silencing by microRNA
Parent terms: is a negative regulation of translation; is a miRNA-mediated post-transcriptional gene silencing
Aspect: biological process
Evidence codes: IEA electronic annotation; ISS sequence or structural similarity

Genes annotated directly (5):
- ago2.L (argonaute 2, RISC catalytic component L homeolog): acts upstream of or within, ISS; IEA
- ago2.S (argonaute 2, RISC catalytic component S homeolog): acts upstream of or within, IEA
- ago3.L (argonaute 3, RISC catalytic component L homeolog): acts upstream of or within, IEA
- ago4.L (argonaute 4, RISC catalytic component L homeolog): acts upstream of or within, ISS; IEA
- ddx6.L (DEAD-box helicase 6 L homeolog): acts upstream of positive effect, ISS
